# GYLTL1B

Organism: Homo sapiens
Source: Enrichr library BioPlex 2017
Set type: proteins that physically interact with the named protein or belong to its complex
Resource: http://bioplex.hms.harvard.edu/

Genes (18):
- TAFAZZIN (tafazzin, phospholipid-lysophospholipid transacylase)
- ST8SIA4 (ST8 alpha-N-acetyl-neuraminide alpha-2,8-sialyltransferase 4)
- LRRN2 (leucine rich repeat neuronal 2)
- IFNE (interferon epsilon)
- PLAUR (plasminogen activator, urokinase receptor)
- B3GNT1
- CLEC2D (C-type lectin domain family 2 member D)
- SCGB1D4 (secretoglobin family 1D member 4)
- MGAT4C (MGAT4 family member C)
- MPPE1 (metallophosphoesterase 1)
- NRG1 (neuregulin 1)
- TMEM25 (transmembrane protein 25)
- ODAPH (odontogenesis associated phosphoprotein)
- TCTN2 (tectonic family member 2)
- DKKL1 (dickkopf like acrosomal protein 1)
- IL17RC (interleukin 17 receptor C)
- FRMD3 (FERM domain containing 3)
- SCGB2A2 (secretoglobin family 2A member 2)
